Organism: Homo sapiens
Source: CellMarker 2.0
Tissue: Undefined
Condition: Bladder Cancer

Marker genes (3):
- KRT8 (keratin 8): experiment (PMID 34480339)
- EPCAM (epithelial cell adhesion molecule): experiment (PMID 34480339)
- KRT18 (keratin 18): experiment (PMID 34480339)

Cell type: Urothelial cell, Undefined, Bladder Cancer
Cell Ontology: CL:0000731
Papers: Single-cell RNA sequencing reveals the epithelial cell heterogeneity and invasive subpopulation in human bladder cancer. International journal of cancer 2021 (PMID 34480339)
